DNA amplification
Xenopus laevis, Gene Ontology annotations

The process in which the number of copies of a gene is increased in certain cells as extra copies of DNA are made in response to certain signals of cell development or of stress from the environment.

Identifier: GO:0006277
Parent terms: is a DNA biosynthetic process
Aspect: biological process
Evidence codes: IEA electronic annotation; IMP mutant phenotype

Genes annotated directly (1):
- topbp1.L (DNA topoisomerase II binding protein 1 L homeolog): acts upstream of or within, IMP (part of mitotic cell cycle checkpoint signaling) PMID:16923121; IEA
